# KYSE150 OESOPHAGUS

Organism: Homo sapiens
Source: Enrichr library Cancer Cell Line Encyclopedia
Set type: genes highly expressed in a cancer cell line relative to other lines
Resource: https://portals.broadinstitute.org/ccle/home

Genes (59):
ADAM21, ALDH3B2, ALPP, ANGEL2, ANKRD2, ATF3, BCAM, BRD10, CTRB2, DLK2, DMAC1, DSC3, FAT2, FEZ1, FLJ13224, FLVCR1-DT, FOXR2, GLI4, HES7, HMGCR, KLK5, KRT15, KRT5, LOC100505783, LOC100506119,
LOC100507086, LOC285501, LRRC7, LYPD5, MAGEA4, MIB2, MINK1, MVD, MVK, NENF, NSL1, OFCC1, PACC1, PLGRKT, PPP1R11, PPP2R5A, RBM34, RPS6KC1, RTP3, SACK1B, SERPINB13, SHOC1, SLC52A1, SORCS2, SOX15,
SPATA45, STX19, TAB3, TATDN3, TMIE, TRIM7, ZNF204P, ZNF391, ZNF513
